Retinoid Dermatitis
Homo sapiens, Harmonizome dataset DisGeNET Gene-Disease Associations

Link: https://www.disgenet.org/browser/0/1/0/C1274989
Set type: disease
Association: gene-disease associations curated from genetic association studies
Measurement: genetic association by data aggregation from genome-wide association and other genetic association studies

Genes (9):
- ACKR3 (atypical chemokine receptor 3)
- ADRA1A (adrenoceptor alpha 1A)
- ADRA2B (adrenoceptor alpha 2B)
- BRS3 (bombesin receptor subtype 3)
- CXCR6 (C-X-C motif chemokine receptor 6)
- EDNRA (endothelin receptor type A)
- GPR42 (G protein-coupled receptor 42)
- LPAR2 (lysophosphatidic acid receptor 2)
- SSTR4 (somatostatin receptor 4)
